Severe photosensitivity
Homo sapiens, Human Phenotype Ontology gene annotations

A severe degree of photosensitivity of the skin.

Identifier: HP:0007537
Synonyms: Severe sun sensitivity
Parent terms: is a Cutaneous photosensitivity

Genes with this phenotype in their diseases (6):
- EPM2A (EPM2A glucan phosphatase, laforin): Lafora disease (ORPHA:501, occasional)
- UROS (uroporphyrinogen III synthase): Congenital erythropoietic porphyria (ORPHA:79277, very frequent)
- GATA1 (GATA binding protein 1): Congenital erythropoietic porphyria (ORPHA:79277, very frequent)
- NHLRC1 (NHL repeat containing E3 ubiquitin protein ligase 1): Lafora disease (ORPHA:501, occasional)
- DHCR7 (7-dehydrocholesterol reductase): Smith-Lemli-Opitz syndrome (OMIM:270400)
- UROD (uroporphyrinogen decarboxylase): Hepatoerythropoietic porphyria (ORPHA:95159, very frequent)
